Interleukin-9 regulation of target genes
Homo sapiens, Enrichr library BioPlanet 2019

Set type: genes taking part in a curated pathway
Resource: https://tripod.nih.gov/bioplanet/

Genes (26):
SELL, GZMB, FCER1A, SCGB3A2, BCL3, SOCS2, IL22, JUNB, MRAS, CITED2, CISH, CCL7, GZMA, MYC, CCL3, IL13, MUC2, SCIN, CDKN2D, IL5RA, LCN2, CCL2, CCL11, PIM1, SOCS3,
MUC5AC
